Gene list: PMC1804347__F4
Species: Homo sapiens
Database: Harmonizome dataset PFOCR Pathway Figure Associations 2023
Description: Systemic sclerosis: a prototypic multisystem fibrotic disorder (Pathway Figure Optical Character Recognition, )
Study: PMC1804347
Link: https://pfocr.wikipathways.org/figures/PMC1804347__F4.html
Set type: pathway

Genes (10):
- CDC42 (cell division cycle 42)
- RAC1 (Rac family small GTPase 1)
- RHO (rhodopsin)
- ETS1 (ETS proto-oncogene 1, transcription factor)
- TGFBR1 (transforming growth factor beta receptor 1)
- EGR1 (early growth response 1)
- SP1 (Sp1 transcription factor)
- PAK2 (p21 (RAC1) activated kinase 2)
- TAB2 (TGF-beta activated kinase 1 (MAP3K7) binding protein 2)
- TAB1 (TGF-beta activated kinase 1 (MAP3K7) binding protein 1)
